# RNA polymerase II C-terminal domain binding

Organism: Schizosaccharomyces pombe
Source: Gene Ontology annotations
Aspect: molecular function
Evidence codes: IEA electronic annotation; IPI physical interaction; TAS traceable author statement

Binding to the C-terminal domain (CTD) of the largest subunit of RNA polymerase II. The CTD is comprised of repeats of a heptapeptide with the consensus sequence YSPTSPS. The number of repeats varies with the species and a minimum number of repeats is required for RNAP II function.

Genes annotated directly (5):
- ceg1 (mRNA guanylyltransferase Ceg1): enables, IPI with rpb1 PMID:12455993
- pcf11 (cleavage and polyadenylation specificity factor): enables, IPI with rpb1 PMID:26219431
- pct1 (RNA 5'-triphosphatase): enables, IPI with rpb1 PMID:12455993
- rhn1 (RNA polymerase II transcription termination factor): enables, TAS PMID:33711009; IEA
- seb1 (poly(A)site selection protein Seb1): enables, IPI with rpb1 (has input PR:000044738; part of termination of RNA polymerase II transcription) PMID:28367989

Further genes annotated to more specific terms (2):
prf1, leo1

Identifier: GO:0099122
Synonyms: RNAP II C-terminal binding
Parent terms: is a RNA polymerase II complex binding
Child terms with annotated genes: RNA polymerase II C-terminal domain phosphoserine binding (2)
